Organism: Drosophila melanogaster
Source: FlyBase gene groups

Members (6):
Prosbeta3, Prosbeta4, Prosbeta4R1, Prosbeta4R2, Prosbeta6, Prosbeta7

Gene group: Proteasome non-catalytic beta subunits (PSM20SB-NC)
Identifier: FBgg0001457
Parent terms: subgroup of Proteasome beta subunits (PSM20SB); subgroup of Threonine-type non-peptidase homologs (T-NPH)
